Phenotype: Abnormal sweat gland morphology
Species: Homo sapiens
Database: Human Phenotype Ontology gene annotations
Description: Any structural abnormality of the sweat gland.
Identifier: HP:0000971
Synonyms: Abnormality of the sweat gland
Parent terms: is a Abnormal skin adnexa morphology
Child terms with annotated genes: Decreased number of sweat glands (2); Aplasia/Hypoplasia of the sweat glands (8)

Genes in whose patients this phenotype was looked for and not seen (11):
- ADAM17 (ADAM metallopeptidase domain 17): hypotrichosis 16 (OMIM:621490, 0/7)
- EPS8L3 (EPS8 signaling adaptor L3): hypotrichosis 5 (OMIM:612841, 0/9)
- HOXC13 (homeobox C13): ectodermal dysplasia 9, hair/nail type (OMIM:614931, 0/3)
- KRT71 (keratin 71): hypotrichosis 13 (OMIM:615896, 0/3)
- KRT74 (keratin 74): hypotrichosis 3 (OMIM:613981, 0/14); ectodermal dysplasia 7, hair/nail type (OMIM:614929, 0/4)
- KRT85 (keratin 85): ectodermal dysplasia 4, hair/nail type (OMIM:602032, 0/8)
- LIPH (lipase H): hypotrichosis 7 (OMIM:604379, 0/3)
- MSX1 (msh homeobox 1): tooth and nail syndrome (OMIM:189500, 0/9)
- RPL21 (ribosomal protein L21): hypotrichosis 12 (OMIM:615885, 0/13)
- SOX18 (SRY-box transcription factor 18): hypotrichosis-lymphedema-telangiectasia syndrome (OMIM:607823, 0/5)
- ZNF141 (zinc finger protein 141): polydactyly, postaxial, type A6 (OMIM:615226, 0/4)

Further genes annotated to more specific terms (10):
- EDA (ectodysplasin A)
- IKBKG (inhibitor of nuclear factor kappa B kinase regulatory subunit gamma)
- KDF1 (keratinocyte differentiation factor 1)
- KRT14 (keratin 14)
- LMNA (lamin A/C)
- NFKBIA (NFKB inhibitor alpha)
- NTRK1 (neurotrophic receptor tyrosine kinase 1)
- TBX3 (T-box transcription factor 3)
- TP63 (tumor protein p63)
- ZMPSTE24 (zinc metallopeptidase STE24)
